Organism: Homo sapiens
Source: miEAA, miRTarBase mature

microRNAs (2):
- hsa-miR-221-3p
- hsa-miR-193b-3p

microRNA set: TICAM1
